MP_INTRACRANIAL_HEMORRHAGE
Mus musculus, MSigDB 2026.2.Mm, Mammalian Phenotype Ontology

bleeding within the skull, including hemorrhage into the brain and within the cranial epidural, subdural, and subarachnoid spaces

Exact source: MP:0001915

Members (104):
- Cbfb (core binding factor beta)
- Zfp385a (zinc finger protein 385A)
- Ccdc134 (coiled-coil domain containing 134)
- Birc6 (baculoviral IAP repeat-containing 6)
- Cx3cr1 (C-X3-C motif chemokine receptor 1)
- Wasf2 (WASP family, member 2)
- Ssr2 (signal sequence receptor, beta)
- Foxc1 (forkhead box C1)
- Pnpla6 (patatin-like phospholipase domain containing 6)
- Foxc2 (forkhead box C2)
- Ube4b (ubiquitination factor E4B)
- Kdm2b (lysine (K)-specific demethylase 2B)
- Gldc (glycine decarboxylase)
- Col18a1 (collagen, type XVIII, alpha 1)
- Kif6 (kinesin family member 6)
- Vkorc1 (vitamin K epoxide reductase complex, subunit 1)
- Itgb8 (integrin beta 8)
- Slc23a2 (solute carrier family 23 (nucleobase transporters), member 2)
- Cfap54 (cilia and flagella associated protein 54)
- C1galt1 (core 1 synthase, glycoprotein-N-acetylgalactosamine 3-beta-galactosyltransferase, 1)
- Alpl (alkaline phosphatase, liver/bone/kidney)
- F2 (coagulation factor II)
- Alg3 (ALG3 alpha-1,3- mannosyltransferase)
- Trp73 (transformation related protein 73)
- Gne (glucosamine (UDP-N-acetyl)-2-epimerase/N-acetylmannosamine kinase)
- Plat (plasminogen activator, tissue)
- Rala (Ras like proto-oncogene A)
- Wnk1 (WNK lysine deficient protein kinase 1)
- Anxa7 (annexin A7)
- Jag1 (jagged 1)
- Apaf1 (apoptotic peptidase activating factor 1)
- Fli1 (Fli1 proto-oncogene, ETS transcription factor)
- Usp18 (ubiquitin specific peptidase 18)
- Tnfrsf21 (tumor necrosis factor receptor superfamily, member 21)
- Pcnt (pericentrin (kendrin))
- Ndufs4 (NADH:ubiquinone oxidoreductase core subunit S4)
- Sufu (SUFU negative regulator of hedgehog signaling)
- Llgl1 (LLGL1 scribble cell polarity complex component)
- Mapk7 (mitogen-activated protein kinase 7)
- Morc2a (microrchidia 2A)
- Serpinc1 (serine (or cysteine) peptidase inhibitor, clade C (antithrombin), member 1)
- Fbln1 (fibulin 1)
- Ybx1 (Y box protein 1)
- Fermt3 (fermitin family member 3)
- Cycs (cytochrome c, somatic)
- App (amyloid beta precursor protein)
- Tfpi (tissue factor pathway inhibitor)
- Cfh (complement component factor h)
- Casp9 (caspase 9)
- Tgfb1 (transforming growth factor, beta 1)
- Trp53bp2 (transformation related protein 53 binding protein 2)
- Kif27 (kinesin family member 27)
- Crebbp (CREB binding protein)
- Erg (ETS transcription factor)
- Cog6 (component of oligomeric golgi complex 6)
- Plod3 (procollagen-lysine, 2-oxoglutarate 5-dioxygenase 3)
- Sec23a (SEC23 homolog A, COPII coat complex component)
- Twsg1 (twisted gastrulation BMP signaling modulator 1)
- Itga7 (integrin alpha 7)
- Nme5 (NME/NM23 family member 5)
- G3bp1 (G3BP stress granule assembly factor 1)
- Ulk4 (unc-51-like kinase 4)
- Naa10 (N(alpha)-acetyltransferase 10, NatA catalytic subunit)
- Pdgfrb (platelet derived growth factor receptor, beta polypeptide)
- Col1a1 (collagen, type I, alpha 1)
- Col4a1 (collagen, type IV, alpha 1)
- Braf (B-Raf proto-oncogene, serine/threonine kinase)
- Glrx3 (glutaredoxin 3)
- Hdac8 (histone deacetylase 8)
- Fbxw7 (F-box and WD-40 domain protein 7)
- Hsf2 (heat shock factor 2)
- Por (cytochrome p450 oxidoreductase)
- Ccm2 (cerebral cavernous malformation 2)
- Tulp3 (TUB like protein 3)
- Tmsb4x (thymosin, beta 4, X chromosome)
- Cep41 (centrosomal protein 41)
- Lemd2 (LEM domain containing 2)
- F3 (coagulation factor III, tissue factor)
- Syk (spleen tyrosine kinase)
- Grip1 (glutamate receptor interacting protein 1)
- Rhbdf1 (rhomboid 5 homolog 1)
- Commd9 (COMM domain containing 9)
- Ccdc85c (coiled-coil domain containing 85C)
- Parl (presenilin associated, rhomboid-like)
- Adgra2 (adhesion G protein-coupled receptor A2)
- Aggf1 (angiogenic factor with G patch and FHA domains 1)
- Hspg2 (perlecan (heparan sulfate proteoglycan 2))
- Psen1 (presenilin 1)
- Alkbh1 (alkB homolog 1, histone H2A dioxygenase)
- Odad3 (outer dynein arm docking complex subunit 3)
- Proc (protein C)
- Lamc1 (laminin, gamma 1)
- Ptpn9 (protein tyrosine phosphatase, non-receptor type 9)
- Ankrd17 (ankyrin repeat domain 17)
- Jam3 (junction adhesion molecule 3)
- E2f5 (E2F transcription factor 5)
- Traf7 (TNF receptor-associated factor 7)
- Itgav (integrin alpha V)
- Runx1 (runt related transcription factor 1)
- Msi1 (musashi RNA-binding protein 1)
- Pros1 (protein S (alpha))
- Tek (TEK receptor tyrosine kinase)
- Clec1b (C-type lectin domain family 1, member b)
- Socs7 (suppressor of cytokine signaling 7)
